Regulation of the apoptosome activity
Homo sapiens, miEAA, miRPathDB Reactome mature

microRNAs (11):
- hsa-miR-143-3p
- hsa-miR-584-5p
- hsa-miR-550a-3p
- hsa-miR-2861
- hsa-miR-494-3p
- hsa-miR-555
- hsa-miR-9-3p
- hsa-miR-216b-5p
- hsa-miR-34a-5p
- hsa-miR-4643
- hsa-miR-564
